# pronephric proximal tubule development

Organism: Danio rerio
Source: FishEnrichr library Phenotype GeneRIF
Set type: genes linked to the term through PubMed papers that mention both

Genes (9):
- sim1a (SIM bHLH transcription factor 1a)
- notch1a (notch receptor 1a)
- osr1 (odd-skipped related transcription factor 1)
- p2rx7 (purinergic receptor P2X, ligand-gated ion channel, 7)
- wt1a (WT1 transcription factor a)
- mecom (MDS1 and EVI1 complex locus)
- cd164 (CD164 molecule, sialomucin)
- irx1b (iroquois homeobox 1b)
- mnx2b (motor neuron and pancreas homeobox 2b)
